PD229527
Homo sapiens, Probes & Drugs

Targets (6):
- FFP: biochemical pActivity 4.45
- HSD17B10 (hydroxysteroid 17-beta dehydrogenase 10): biochemical pActivity 5.5
- HPGD (15-hydroxyprostaglandin dehydrogenase): biochemical pActivity 4.7
- DOT1L (DOT1 like histone lysine methyltransferase): biochemical pActivity 4.71; cellular pActivity 4.31
- FTL (ferritin light chain): biochemical pActivity 4.4
- ALDH1A1 (aldehyde dehydrogenase 1 family member A1): biochemical pActivity 4.6
